Organism: Homo sapiens
Source: MSigDB 2026.2.Hs, GO biological process

Members (16):
- FXYD7 (FXYD domain containing ion transport regulator 7)
- ATP1A4 (ATPase Na+/K+ transporting subunit alpha 4)
- FXYD5 (FXYD domain containing ion transport regulator 5)
- ATP1B1 (ATPase Na+/K+ transporting subunit beta 1)
- FXYD4 (FXYD domain containing ion transport regulator 4)
- ATP1A1 (ATPase Na+/K+ transporting subunit alpha 1)
- BAK1 (BCL2 antagonist/killer 1)
- SLC22A1 (solute carrier family 22 member 1)
- ATP1A3 (ATPase Na+/K+ transporting subunit alpha 3)
- FXYD1 (FXYD domain containing ion transport regulator 1)
- FXYD3 (FXYD domain containing ion transport regulator 3)
- FXYD2 (FXYD domain containing ion transport regulator 2)
- FXYD6 (FXYD domain containing ion transport regulator 6)
- ATP1A2 (ATPase Na+/K+ transporting subunit alpha 2)
- ATP12A (ATPase H+/K+ transporting non-gastric alpha2 subunit)
- BAX (BCL2 associated X, apoptosis regulator)

Set: GOBP_ESTABLISHMENT_OR_MAINTENANCE_OF_TRANSMEMBRANE_ELECTROCHEMICAL_GRADIENT
establishment or maintenance of transmembrane electrochemical gradient
Exact source: GO:0010248
